Organism: Homo sapiens
Source: Harmonizome dataset Phosphosite Textmining Biological Term Annotations
Set type: biological term
Association: protein-biological term associations by occurrence of biological term in abstracts of publications describing phosphosite on protein
Measurement: association by text-mining

Genes (391):
ABL1, ACACA, ACIN1, ADD2, AKT1, ALK, AMPH, ANXA1, AP4E1, APBA2, APBB1, APEX1, APLP2, APOE, APP, ARAP3, ARFIP2, ARHGDIA, ARHGEF7, ASCL1, ASIC1, ATF1, ATF2, ATM, ATN1,
ATP1A1, ATXN1, AURKA, AURKB, AXIN1, BAD, BAX, BCL2, BCL2L1, BCL2L11, BEX1, BRSK1, BRSK2, BSN, BTK, CABP1, CABP4, CACNA1B, CACNA1C, CACNB1, CACNG2, CAMK1, CAMK2A, CAMK2B, CAMKK1,
CAMKK2, CASKIN1, CASP9, CDC20, CDC25B, CDC25C, CDH13, CDK16, CDK5, CDK5R1, CDK5R2, CDKN1B, CFL1, CHRM4, CHRNA4, CHRNA7, CHUK, CLCN2, CPEB1, CPLX1, CPLX2, CREB1, CREBBP, CRK, CRMP1,
CRTC1, CTNNB1, CTNND2, CTTN, DAB1, DAPK1, DBN1, DCX, DISC1, DIXDC1, DLG4, DLGAP1, DNAJC5, DNM1, DNM1L, DOCK6, DPYSL2, DRD4, DUSP1, DYRK1A, EGFR, EIF2S1, EIF4EBP1, EIF4G3, ELK1,
EPHA4, EPHB1, EPHB2, EPS8, ERBB2, ERBB3, EZR, FES, FGFR1, FGFR2, FLNA, FMR1, FOS, FOSB, FOXG1, FOXO1, FOXO3, FUS, FYN, FZR1, GABBR1, GABBR2, GABRA4, GABRB1, GABRB2,
GABRB3, GABRG2, GAD1, GAP43, GDI1, GFAP, GJD2, GPHN, GPM6A, GRIA1, GRIA2, GRIA3, GRIA4, GRID2, GRIK2, GRIN1, GRIN2A, GRIN2B, GRIN2C, GRM5, GSK3A, GSK3B, H2AX, H3-3B, H3C1,
HAVCR2, HDAC5, HES1, HES6, HSF1, HTT, IGF1R, IKBKB, IL6ST, IQGAP1, ITGA4, ITPKA, ITPR1, JUN, KALRN, KCNA1, KCNA2, KCNA3, KCNA4, KCNAB2, KCNB1, KCNC1, KCND2, KCND3, KCNIP3,
KCNJ1, KCNJ11, KCNJ3, KCNJ4, KCNJ5, KCNJ6, KCNK2, KCNMA1, KCNQ2, KCNQ3, KCNQ4, KDR, KHDRBS1, KLC2, KSR1, L1CAM, LAT, LIFR, LIMK1, LMTK2, LPAR1, LRP4, LRRK2, MAOA, MAP1B,
MAP1LC3A, MAP2, MAP2K1, MAP2K2, MAP3K11, MAP3K5, MAPK1, MAPK10, MAPK14, MAPK3, MAPK8, MAPK8IP1, MAPK9, MAPKAPK2, MAPT, MARCKS, MARCKSL1, MARK2, MBP, MC4R, MDM4, MECP2, MEF2A, MEF2C, MEF2D,
MSN, MTOR, NDE1, NDEL1, NEFH, NEFL, NEFM, NEK3, NES, NEUROD1, NEUROG1, NEUROG2, NF2, NFE2L1, NFKB2, NFKBIA, NFKBIB, NGFR, NOS1, NOS3, NR3C1, NR4A1, NRGN, NSF, NSMF,
NTRK1, NTRK2, NTRK3, NYAP2, OLIG1, OPRK1, PA2G4, PACSIN1, PAK1, PARD3, PARD6A, PARP1, PBK, PDE4D, PDGFRA, PFN2, PHOX2A, PIK3C3, PIN1, PIP5K1C, PKN1, PLCL1, PLD1, PLN, POLR2A,
POU4F1, PPP1CA, PPP1R12A, PPP1R1A, PPP1R1B, PPP1R2, PPP1R9A, PPP2CA, PRKAA1, PRKCA, PRKCB, PRKCD, PRKCG, PRKRA, PRPF19, PRPH, PSEN1, PSMC5, PTEN, PTK2, PTK2B, PTPN5, PXN, RAF1, RAPGEF1,
RAPH1, RASGRF1, RASGRF2, RB1, RDX, RELA, RET, RHOA, RIMS1, RPH3A, RPS3, RPS6, RPS6KA1, RPS6KA3, RPS6KA5, RPS6KB1, RPTOR, RYR1, RYR2, SCN2A, SCN4A, SCN8A, SDC2, SF1, SF3B1,
SGK1, SH2B1, SH3GLB1, SH3KBP1, SHC1, SHC3, SIK1, SIK2, SIPA1L1, SIRT1, SLC12A5, SLC12A6, SLC1A1, SLC24A2, SLC38A3, SLC6A3, SLITRK1, SNAP25, SNAPIN, SNCA, SNCAIP, SORBS3, SPTAN1, SPTBN1, SRC,
SRPK2, SRR, SSTR2, STAT1, STAT3, STAT5B, STK11, STK3, STMN1, STMN2, STMN3, STX1A, STXBP2, SUDS3, SYN1, SYN3, TACC3, TAGLN, TAOK2, TARDBP, TCF3, TH, TIAM1, TIAM2, TLE1,
TNNI3, TP53, TP73, TPGS1, TPH2, TRPC6, TSC2, TUBB3, USP8, VIM, WASF1, WASL, WEE1, WWC1, WWOX, YWHAZ

Set: neuronal
